Transcription factor: HOXB2 (homeobox B2)
Species: Homo sapiens
Database: ChEA3 tissue library, cervix
Content: genes co-expressed with the factor in samples of this tissue

Co-expressed genes (300):
NPIPA8, PABPC1P4, ENHO, TP53TG3D, MOCS1, RGS5, CYP4F22, TNNI3K, ERICH3, NUP210P3, KCNJ4, MFAP3L, SMIM35, AC244489.1, RP11-344E13.1, AC027612.6, CH17-13I23.3, RP11-23J18.1, ZFP90, RP11-755J8.1, TBC1D14, AC090774.2, TPBGL, THSD7A, RP11-611L7.2,
TSPAN33, RP11-848P1.9, ETNK2, FAM90A26, RP11-146E13.5, RP11-204M4.2, FXYD6, NOS2, THBS4, ERICH6, HOXB4, UGT2B7, SMIM10L2A, RP11-848G14.2, RAB6C-AS1, ZCCHC18, TMEM191A, YTHDF3, TMEM191B, ZCCHC12, PTCHD3P1, FAM90A1, SNRPCP3, CSNK2A3, CYP4F25P,
RP11-266K4.1, IGSF22, RP11-1305N21.3, ASXL3, SBSN, TP53TG3, CFAP47, FIGNL2, TDH, SLC18A2, AC093724.2, RASA4DP, ERLEC1P1, RP11-478C6.2, CD27, ERICH2, IQUB, RP11-475I24.9, RPL23AP49, RHOXF1P1, ADGRF5, CAPN3, RP11-248C1.3, LMOD1, CTD-2666L21.1,
ADH1A, TEX21P, CCM2L, REP15, MRPS31P4, RP11-1223D19.2, UBE2Q2P16, SSPOP, RP11-453E17.3, LINC02881, RP11-301M17.1, TPTE2P1, PRAC2, SPTLC1P1, AC092835.2, NRG2, PRICKLE2, PRICKLE1, TRIL, CLVS2, GLUD2, DPYS, RP11-274B21.13, CA3, TEX26,
RP11-182J1.14, ARSL, RP11-89K11.1, DEFB109D, GUCY2C, TSSK1B, ADRB3, CILP, RP13-33H18.1, RFLNA, RPSAP41, RIMBP2, RAI2, SAA1, FAM90A2P, LCE3D, RP11-369J21.13, IMPA1P1, PRKG1, NKD1, ADAMTS19, GPAA1P1, ACSM1, DES, SSPN,
DSG1, AC055876.1, H3-7, AC010547.9, RP11-903H12.5, PGBD4P3, SYT14P1, HMGN2P15, TBC1D26, WEE2, NTF3, OR7E101P, RP11-74M13.5, NUS1P2, SAA2-SAA4, FOXD3, LINC02572, CSPG4P5, ABCB4, CLSTN2, MIPEPP3, RP11-522B15.6, ADH1C, TRIM26BP, ZNF608,
ACSM5, AC213203.1, TPTE2, IQSEC3, RP11-1277A3.2, FAM238A, GDF7, PLAC9, RP11-81A22.5, HSD3BP5, RP11-553K23.2, DIRC3, CRNN, RP11-17M15.2, RNASE4, MUCL3, RP11-262H14.11, SEC16B, DEFB109A, OR52V1P, MYBPC1, SIGLEC17P, CDR1, BMS1P21, RP11-236F9.2,
PARP4P3, RAB44, NRXN1, HCG22, RP11-613H2.1, SMIM10L2B, FRMPD2, RP11-211N8.3, AC096579.13, RP11-73B2.6, RP11-141C7.2, RP11-844P9.2, RP11-15B24.3, MUC3A, FEZF2, RP4-809F18.1, H3P4, NEFL, FAM3D, KRTDAP, RP11-206L10.8, CFAP99, GRIFIN, IDSP1, UBE2Q2P6,
RNF186, PGAM2, IGKJ2, PNOC, FER1L6, ZNF705A, OR2A1, MYCN, RP11-65B7.2, ADIRF, AC016582.2, CTB-16J4.1, MUC22, ZNF727, CADM3, TRGV1, RSU1P3, PRSS2, MGAM2, CYP4F24P, AC131097.4, OR5BT1P, LDC1P, GS1-259H13.13, ANTXRLP1,
RP11-231C14.6, ENPP7P2, RP11-382B18.5, PRSS51, REG3A, MS4A15, UGT2A3, BRWD1P2, CEACAM20, ACR, KRT1, IGKJ1, RP11-402G3.5, RP11-404P21.9, CCDC179, CKS1BP7, PKHD1L1, ACSM5P1, RP11-1036E20.7, MRPL35P3, CTD-2285G11.1, BBOF1, GOLGA8M, EVX1, INHCAP,
PLA2G4E, RP13-726E6.2, RP11-123K3.4, SPDYE18, RP11-113C12.4, WFIKKN2, GPR79P, FAM187B2P, ITLN2, RP11-166N6.3, AC130709.1, AL365273.1, PFN1P10, CDX1, RP11-885B4.2, DEFB109B, TRBV27, ADAD2, FXYD6-FXYD2, CLDN34, ZFP92, KRT2, AC023908.1, FAM91A3P, RTL1,
TMC3, C3orf85, RP11-690I21.3, PDE4DIPP4, PTP4A1P6, MRPL42P4, HSFY2, SIGLEC6, GCSHP3, CALML3, RP11-433C9.3, AC144568.4, CCDC196, VWFP1, STAB2, AC004381.8, RP11-307N16.6, FLG, UBE2Q2P11, FOXS1, AC090958.5, GRM5, RP11-119J18.1, PPP1R2P2, CCL27
